# V lineages variant

Organism: Caenorhabditis elegans
Source: WormBase phenotype annotations

The descendants of any of the V precursor cells (V1-V6) exhibit altered developmental programs compared to their counterparts in control animals.

Genes whose perturbation gives this phenotype (10):
- apr-1 (Adenomatous polyposis coli protein;Adenomatous polyposis coli protein-related protein 1): (RNAi) WBPaper00029082; (RNAi) WBPaper00034732
- bar-1 (Beta-catenin/armadillo-related protein 1): (RNAi) WBPaper00034732
- egl-20 (Protein Wnt): (allele) WBPaper00002582
- lit-1 (Serine/threonine kinase NLK): (RNAi) WBPaper00034732
- mab-3 (Protein male abnormal 3): (allele) WB:WBVar00143854
- mab-5 (Homeobox protein mab-5): (allele) WBPaper00000913; (RNAi) WBPaper00034732
- pop-1 (Protein pop-1): (RNAi) WBPaper00034732
- rnt-1 (Runt-related transcription factor rnt-1): (allele) WB:WBVar00143855
- trd-1 (Tetratricopeptide repeat-containing protein trd-1): (allele) WBPaper00046112; (RNAi) WBPaper00046112
- wrm-1 (Armadillo repeat-containing protein wrm-1): (RNAi) WBPaper00034732

Identifier: WBPhenotype:0000827
Parent terms: is a postembryonic cell lineage variant
